Gene set: PMC9005964-DataSheet 1.xlsx-Sheet1-PRKCD PRKCD
Species: Homo sapiens
Database: Enrichr library Rummagene kinases
Study: PMC9005964
Set type: gene sets mined from supplementary tables of open-access papers
Resource: https://rummagene.com/

Genes (10):
FLT1, CD3D, TIRAP, PERP, PDGFRA, CDKN2C, RAF1, RAC2, PGAM5, MRAS
